GO term: intracellular protein-containing complex
Species: Rattus norvegicus
Database: Gene Ontology annotations
Description: A protein-containing complex located intracellularly.
Identifier: GO:0140535
Parent terms: is a protein-containing complex
Child terms with annotated genes: ubiquitin ligase complex (398); proteasome complex (60); cytosolic tRNA wobble base thiouridylase complex (1); fatty acid synthase complex (1); proteasome core complex (22); cAMP-dependent protein kinase complex (8); CAAX-protein geranylgeranyltransferase complex (2); calcium- and calmodulin-dependent protein kinase complex (5); calcineurin complex (6); protein kinase CK2 complex (3); aminoacyl-tRNA synthetase multienzyme complex (12); protein N-acetylglucosaminyltransferase complex (1); proteasome core complex, alpha-subunit complex (8); TRAPP complex (16); CCR4-NOT complex (16); CCR4-NOT core complex (4); beta-catenin destruction complex (10); RNA polymerase complex (122); glutamyl-tRNA(Gln) amidotransferase complex (3); BLOC complex (23); protein acetyltransferase complex (101); ubiquitin conjugating enzyme complex (9); mannosyltransferase complex (8); nucleotide-activated protein kinase complex (11); guanyl-nucleotide exchange factor complex (28); 4-aminobutyrate transaminase complex (1); ribonuclease H2 complex (3); CBM complex (5); Bcl3-Bcl10 complex (1); I-kappaB/NF-kappaB complex (4); elongator holoenzyme complex (6); BRCA2-MAGE-D1 complex (1); RNA cap binding complex (10); aryl hydrocarbon receptor complex (8); TOR complex (12); DNA polymerase complex (20); DBIRD complex (2); methionine adenosyltransferase complex (4); tRNA-specific adenosine-34 deaminase complex (1); nonhomologous end joining complex (8); CRD-mediated mRNA stability complex (6); tRNA-splicing ligase complex (8); centralspindlin complex (3); cytosolic [4Fe-4S] assembly targeting complex (7); ciliary transition fiber (10); BORC complex (8); protein folding chaperone complex (40); centriolar subdistal appendage (10); endonuclease complex (50)
Aspect: cellular component
Further genes annotated only to more specific terms: 1012
Evidence codes: IDA direct assay; IEA electronic annotation; ISO sequence orthology

Genes annotated directly (9):
- Stk11 (serine/threonine kinase 11): part of, ISO
- Aspscr1 (ASPSCR1 tether for SLC2A4, UBX domain containing): part of, IEA; ISO
- Polr1d (RNA polymerase I and III subunit D): part of, IEA
- Strada (STE20 related adaptor alpha): part of, ISO
- Gchfr (GTP cyclohydrolase I feedback regulator): part of, IDA PMID:8702680
- Vcp (valosin-containing protein): part of, IEA; ISO
- Gch1 (GTP cyclohydrolase 1): part of, IDA PMID:8702680
- Vcpkmt (valosin containing protein lysine methyltransferase): part of, IEA; ISO
- Adora1 (adenosine A1 receptor): part of, IDA PMID:19574994
